Organism: Homo sapiens
Source: miEAA, miRTarBase mature

microRNAs (89):
- hsa-miR-6843-3p
- hsa-miR-548s
- hsa-miR-4786-5p
- hsa-miR-371a-5p
- hsa-miR-6866-3p
- hsa-miR-618
- hsa-miR-548j-3p
- hsa-miR-3190-5p
- hsa-miR-193b-3p
- hsa-miR-4649-3p
- hsa-miR-6754-3p
- hsa-miR-103a-2-5p
- hsa-miR-6848-3p
- hsa-miR-6849-3p
- hsa-miR-6832-3p
- hsa-miR-203a-3p
- hsa-miR-142-3p
- hsa-miR-4452
- hsa-miR-324-3p
- hsa-miR-93-3p
- hsa-miR-196a-5p
- hsa-miR-6815-3p
- hsa-miR-433-5p
- hsa-miR-211-5p
- hsa-miR-3613-3p
- hsa-miR-378a-5p
- hsa-miR-3145-3p
- hsa-miR-6837-3p
- hsa-miR-188-5p
- hsa-miR-548x-5p
- hsa-miR-6808-5p
- hsa-miR-488-3p
- hsa-miR-3200-5p
- hsa-miR-548aj-5p
- hsa-miR-548am-3p
- hsa-miR-6821-3p
- hsa-miR-181a-5p
- hsa-miR-3158-3p
- hsa-miR-3934-5p
- hsa-miR-4778-3p
- hsa-miR-204-5p
- hsa-miR-7109-3p
- hsa-miR-5582-3p
- hsa-miR-18a-3p
- hsa-miR-4282
- hsa-miR-873-5p
- hsa-miR-2278
- hsa-miR-764
- hsa-miR-877-3p
- hsa-miR-548f-5p
- hsa-miR-219b-5p
- hsa-miR-629-3p
- hsa-miR-6854-3p
- hsa-miR-1468-3p
- hsa-miR-5680
- hsa-miR-548aj-3p
- hsa-miR-372-5p
- hsa-miR-548aw
- hsa-miR-548x-3p
- hsa-miR-665
- hsa-miR-6790-3p
- hsa-miR-548ae-3p
- hsa-miR-124-3p
- hsa-miR-6881-3p
- hsa-miR-548p
- hsa-miR-21-5p
- hsa-miR-615-3p
- hsa-miR-412-3p
- hsa-miR-548ah-3p
- hsa-miR-3929
- hsa-miR-183-3p
- hsa-miR-4478
- hsa-miR-7160-5p
- hsa-miR-940
- hsa-miR-548c-3p
- hsa-miR-6893-5p
- hsa-miR-3154
- hsa-miR-3926
- hsa-miR-6131
- hsa-miR-1913
- hsa-miR-323b-3p
- hsa-miR-548aq-3p
- hsa-miR-548g-5p
- hsa-miR-1827
- hsa-miR-4279
- hsa-miR-375-3p
- hsa-miR-125a-3p
- hsa-miR-191-5p
- hsa-miR-590-3p

microRNA set: ENAH
